# regulation of lymphocyte chemotaxis

Organism: Gallus gallus
Source: Gene Ontology annotations
Aspect: biological process
Evidence codes: IEA electronic annotation; IMP mutant phenotype

Any process that modulates the frequency, rate or extent of lymphocyte chemotaxis.

Genes annotated directly (2):
- SLC8B1 (solute carrier family 8 member B1): involved in, IMP PMID:27328625
- A0A8V0X7R9: involved in, IEA

Further genes annotated to more specific terms (5):
ADAM17, PTK2B, ADAM10, STK39, WNK1

Identifier: GO:1901623
Parent terms: is a regulation of leukocyte chemotaxis; is a regulation of lymphocyte migration
Regulates: regulates lymphocyte chemotaxis
Child terms with annotated genes: regulation of T cell chemotaxis (4); positive regulation of lymphocyte chemotaxis (5); regulation of B cell chemotaxis (1)
